Furosemide
Homo sapiens, Harmonizome dataset DrugBank Drug Targets

A chlorobenzoic acid that is 4-chlorobenzoic acid substituted by a (furan-2-ylmethyl)amino and a sulfamoyl group at position 2 and 5 respectively. It is a diuretic used in the treatment of congestive heart failure. (Chemical Entities of Biological Interest Ontology, CHEBI_47426)

Link: http://www.drugbank.ca/drugs/DB00695
Set type: drug
Association: protein-drug associations by manual literature curation
Measurement: association by literature curation

Genes (10):
- ABCC2 (ATP binding cassette subfamily C member 2)
- ALB (albumin)
- CA2 (carbonic anhydrase 2)
- PGD (phosphogluconate dehydrogenase)
- SLC12A1 (solute carrier family 12 member 1)
- SLC22A11 (solute carrier family 22 member 11)
- SLC22A5 (solute carrier family 22 member 5)
- SLC22A6 (solute carrier family 22 member 6)
- SLC22A8 (solute carrier family 22 member 8)
- SLCO2A1 (solute carrier organic anion transporter family member 2A1)
